# nasal polyposis

Organism: Homo sapiens
Source: Harmonizome dataset HPO Gene-Disease Associations
Set type: phenotype
Association: gene-phenotype associations by mapping disease genes to disease phenotypes
Measurement: association by data aggregation

Polypoidal masses arising mainly from the mucous membranes of the nose and paranasal sinuses. They are freely movable and nontender overgrowths of the mucosa that frequently accompany allergic rhinitis. (Human Phenotype Ontology, HP_0100582)

Genes (11):
- TAPBP (TAP binding protein)
- HYDIN (HYDIN axonemal central pair apparatus protein)
- ECM1 (extracellular matrix protein 1)
- TAP2 (transporter 2, ATP binding cassette subfamily B member)
- TAP1 (transporter 1, ATP binding cassette subfamily B member)
- ZMYND10 (zinc finger MYND-type containing 10)
- STK11 (serine/threonine kinase 11)
- TBX21 (T-box transcription factor 21)
- DNAI1 (dynein axonemal intermediate chain 1)
- DNAAF11 (dynein axonemal assembly factor 11)
- DNAAF3 (dynein axonemal assembly factor 3)

Link: http://compbio.charite.de/hpoweb/showterm?id=HP:0100582
